# nuclear type mitochondrial complex I deficiency 22

Organism: Homo sapiens
Source: Alliance of Genome Resources disease annotations
Evidence codes: IAGP association of genotype and phenotype; IEA electronic annotation

A nuclear type mitochondrial complex I deficiency that has material basis in homozygous or compound heterozygous mutation in the NDUFA10 gene on chromosome 2q37.3.

Associated genes (1):
- NDUFA10 (NADH:ubiquinone oxidoreductase subunit A10): implicated, IAGP | implicated via orthology, IEA based on ND-42 (Dme)

Identifier: DOID:0112069
Synonyms: MC1DN22; NDUFA10-related condition
Parent terms: is a autosomal recessive disease; is a nuclear type mitochondrial complex I deficiency
